# mitochondrial protein processing

Organism: Bos taurus
Source: Gene Ontology annotations
Aspect: biological process
Evidence codes: IBA biological aspect of ancestor; IEA electronic annotation; ISS sequence or structural similarity

The peptide cleavage of mitochondrial proteins, including cleavage contributing to their import.

Genes annotated directly (7):
- AFG3L1 (AFG3 like matrix AAA peptidase subunit 1): involved in, IEA
- AFG3L2 (AFG3 like matrix AAA peptidase subunit 2): involved in, IBA; IEA
- ATP23 (ATP23 metallopeptidase and ATP synthase assembly factor homolog): involved in, IBA
- OMA1 (OMA1 zinc metallopeptidase): involved in, ISS; IEA
- SPG7 (SPG7 matrix AAA peptidase subunit, paraplegin): involved in, IEA
- STOML2 (stomatin like 2): involved in, ISS
- YME1L1 (YME1 like 1 ATPase): involved in, IEA

Identifier: GO:0034982
Parent terms: is a protein processing
